Organism: Homo sapiens
Source: Enrichr library Rummagene signatures
Set type: gene sets mined from supplementary tables of open-access papers
Resource: https://rummagene.com/

Labelled up (171):
LYPD5 STAT1 TPM1 SLC28A3 LAMA3 IL6 NT5C2 TM4SF1 LAMC1 NEDD9 ST3GAL5 OASL OVOL1 COL6A1 LUM KRTAP13-2 FGD6 LAMB3 BCL3 SPRR2E AXL BTG2 HMOX1 MOB3C CDKN1A
CSTA MYO1G CYP3A5 CYP24A1 RGS20 GNA15 SLC5A1 ITGB8 INPP4B APP NAV3 MAP4K4 XDH SLFN5 COL27A1 UBASH3B TRIM25 RFX2 PLAT HIVEP1 LAMC2 STEAP1B SERTAD2 SPOCK1 B4GALT1
TARS3 SVIL LY6E CCN1 MXD1 PAPPA ITGB6 IL4R KRTAP13-1 ASAP2 SUSD6 SPRR2F TRIO TRAF1 IL1RN TNC TSC22D1 F3 CRISPLD2 RTP4 SLCO3A1 TINAGL1 GBP5 ITPKC HBEGF
NUAK2 BASP1 ZNF365 PLEKHF1 GNG4 GADD45A WFDC5 TNFSF10 BTG3 IKBKE PELI1 DENND3 ALDH1A3 EXOG SH3RF2 LIMA1 MFHAS1 PDZD2 SLC16A9 PPP1R14C IL36G ATP2B4 CDK6 MTSS1 PSMB10
BDKRB1 ETV6 LITAF FLNB TLNRD1 PDP1 ALOXE3 CYP27B1 AAK1 CYTH1 RND3 CDH3 CST6 ATXN1 DUSP6 JUNB CYB5R1 IFNGR2 EHD4 KRTAP13-4 SPRR2B MMP10 OSMR BCAR3 SPRR2D
FLRT2 STING1 IL38 ALDH2 TNS3 SMAD3 COL5A1 SPRR2A EHD1 FAM107B ERO1A COL17A1 LYN BMAL1 MICAL2 SERPINE1 ATP1B1 STEAP1 IL1R2 RAP1GAP FUT8 TMEM40 RAB8B CD55 SLMAP
PTGER4 SPRR2G SH3PXD2A LCP1 CDC42EP4 NT5E CFLAR KYNU EXT1 ECM2 CMIP PLA2G4C SERPINB2 ELF3 ATF3 EFNB2 SPRR4 SDC4 MMP28 UNC5A FXYD5

Gene list: PMC5093089-NIHMS753191-supplement-Supplemental Table 5.xlsx-GeneList-NT Up
Study: PMC5093089
